# nk1

Organism: Homo sapiens
Source: Harmonizome dataset GeneRIF Biological Term Annotations
Set type: biological term
Association: gene-biological term associations from literature-supported statements describing functions of genes
Measurement: association by literature curation

Genes (11):
COL3A1 ECE1 HGF MET MMP3 SCN10A TAC1 TAC4 TACR1 TACR2 TACR3
